# PMC9716651-lqac091.pdf-7-SP1 SP1

Organism: Homo sapiens
Source: Enrichr library Rummagene transcription factors
Set type: gene sets mined from supplementary tables of open-access papers
Resource: https://rummagene.com/

Genes (20):
NFKB1 POLE2 ATF4 POLR2B GTF2H5 POLR2E ABI2 TBL1Y GTF2B MEF2D TOP1 PNKP FOS PRDX5 PRMT5 POLD2 TBL1X EDF1 RPS15 RPA2

Study: PMC9716651
